Set: PMC6908691-41598 2019 54055 MOESM3 ESM.xlsx-Up regulated-Unnamed 0
Species: Homo sapiens
Database: Enrichr library Rummagene signatures
Study: PMC6908691
Set type: gene sets mined from supplementary tables of open-access papers
Resource: https://rummagene.com/

Labelled up (182):
TENT4A, RANBP10, SAA2, EIF4EBP3, TBCE, PROX1, SLC51A, MRPL41, IFRD2, SLC50A1, SMPD3, TAF6L, LENG8, RPLP0, RGS8, SLC5A2, GYS1, RPLP0P6, TMA7B, DNAJC18, ARL1, SAA1, YRDC, MUC19, FBXL6,
WASHC3, SRR, GAPDH, CATSPERZ, YBEY, FOXP4, IK, GP9, ARL2BP, PPP2R1B, HMCN2, CFAP73, CAMK2N2, MRPL53, APEH, PPP1R26, WWOX, MINPP1, G6PD, KCNH3, TMCO6, RPS6KA2, PRIMPOL, ZBTB38, PANX2,
PREB, CLIP3, PROB1, GP5, HCRTR1, LTBR, ORM2, TNIP1, PTGDR2, RPAIN, SURF2, ATN1, SNX21, FBXO8, PRIM1, ABI3BP, HSD17B8, PCK1, IL23A, BAIAP3, DHRS3, GPD1, SPTAN1, SNAI2, CSNK1G1,
WDR3, ACAT2, CCDC88A, DUSP23, TIPE1, RCE1, SAMM50, SERINC4, ACIN1, PAQR9, BHMT2, GLS2, SLC17A5, HSPA1A, SULT1C4, PSCA, ORM1, TRMT112, PLEKHB2, SIRT6, NCKAP5, PLOD3, CDCA2, CREB3L3, KCNAB1,
HPS3, TMEM175, PC, NRM, FKBP1B, RNF123, TECPR1, ELF2, PIAS3, TXNL4B, KAT6A, CHRNE, MAP3K15, CELSR3, TBX10, SPATA24, TTBK1, ATP13A3, SLC11A1, TMEM238, ATG2B, SUSD2, SLA2, SRSF2, ARHGEF40,
GPR137B, SAP18, TMEM253, HP, ACOX2, SOAT2, SLC6A20, MIP, SIK3, CIAPIN1, MYO7B, TPD52L2, PES1, OVOL3, MXRA8, MMP11, SULT1C3, P4HB, TBATA, PCOLCE, BMP2K, ELL3, SEC16A, EME1, DHODH,
HIPK1, GPT, TMA7, RNF4, HPR, DPH3, CEP290, MOB4, ACBD3, MYRF, G0S2, APOA1, TMEM150A, DXO, BTD, COG2, RTF1, PDZD9, TAF5, ARHGDIA, DPH3P1, TYMS, FEN1, CST7, TMED10,
COL10A1, TULP2, NCSTN, PACS2, LRFN4, MAP3K6, SRP72
